Mitochondrion
Rattus norvegicus, miEAA, RNALocate mature

microRNAs (17):
- rno-miR-181c-5p
- rno-miR-140-5p
- rno-miR-21-5p
- rno-miR-494-3p
- rno-miR-320-3p
- rno-miR-421-5p
- rno-miR-532-5p
- rno-miR-344a-5p
- rno-miR-155-3p
- rno-miR-339-3p
- rno-miR-130b-3p
- rno-miR-224-5p
- rno-miR-671
- rno-miR-130a-3p
- rno-miR-290
- rno-miR-140-3p
- rno-miR-155-5p
